Organism: Homo sapiens
Source: Enrichr library Data Acquisition Method Most Popular Genes
Set type: genes that appear most often in gene set libraries or data types
Resource: http://amp.pharm.mssm.edu/Enrichr

Genes (100):
- ATP10B (ATPase phospholipid transporting 10B (putative))
- PLA2G10 (phospholipase A2 group X)
- CAV1 (caveolin 1)
- PRKCH (protein kinase C eta)
- PLSCR3 (phospholipid scramblase 3)
- DGAT2L6 (diacylglycerol O-acyltransferase 2 like 6)
- PLCE1 (phospholipase C epsilon 1)
- PLA2G5 (phospholipase A2 group V)
- ATP11C (ATPase phospholipid transporting 11C (ATP11C blood group))
- NFKB1 (nuclear factor kappa B subunit 1)
- PLA2G12B (phospholipase A2 group XIIB)
- VEGFA (vascular endothelial growth factor A)
- DGKG (diacylglycerol kinase gamma)
- PLD3 (phospholipase D family member 3)
- PLD4 (phospholipase D family member 4)
- PLCL1 (phospholipase C like 1 (inactive))
- APOE (apolipoprotein E)
- JUN (Jun proto-oncogene, AP-1 transcription factor subunit)
- EGFR (epidermal growth factor receptor)
- PLA2G2D (phospholipase A2 group IID)
- PLSCR4 (phospholipid scramblase 4)
- PRKCI (protein kinase C iota)
- MOGAT3 (monoacylglycerol O-acyltransferase 3)
- PLA2G2A (phospholipase A2 group IIA)
- PLA2G1B (phospholipase A2 group IB)
- PLSCR2 (phospholipid scramblase 2)
- RPS27A (ribosomal protein S27a)
- RELA (RELA proto-oncogene, NF-kB subunit)
- PLA2G2F (phospholipase A2 group IIF)
- PRKCD (protein kinase C delta)
- PLD2 (phospholipase D2)
- PLCG2 (phospholipase C gamma 2)
- PLCB1 (phospholipase C beta 1)
- PLA2G2E (phospholipase A2 group IIE)
- ATP11A (ATPase phospholipid transporting 11A)
- ATP8B1 (ATPase phospholipid transporting 8B1)
- PLA2G4A (phospholipase A2 group IVA)
- PIK3R1 (phosphoinositide-3-kinase regulatory subunit 1)
- IGF1 (insulin like growth factor 1)
- MAPK3 (mitogen-activated protein kinase 3)
- PLSCR1 (phospholipid scramblase 1)
- BRCA1 (BRCA1 DNA repair associated)
- AKT1 (AKT serine/threonine kinase 1)
- ESR1 (estrogen receptor 1)
- HRAS (HRas proto-oncogene, GTPase)
- IL6 (interleukin 6)
- ATP8B4 (ATPase phospholipid transporting 8B4 (putative))
- ATP8A2 (ATPase phospholipid transporting 8A2)
- SRC (SRC proto-oncogene, non-receptor tyrosine kinase)
- PLCL2 (phospholipase C like 2)
- UBC (ubiquitin C)
- PLTP (phospholipid transfer protein)
- MOGAT1 (monoacylglycerol O-acyltransferase 1)
- CREBBP (CREB binding lysine acetyltransferase)
- DAGLA (diacylglycerol lipase alpha)
- ATP10A (ATPase phospholipid transporting 10A (putative))
- PLCB2 (phospholipase C beta 2)
- DGAT2L7P (diacylglycerol O-acyltransferase 2 like 7, pseudogene)
- UBA52 (ubiquitin A-52 residue ribosomal protein fusion product 1)
- IL1B (interleukin 1 beta)
- PLA2G4B (phospholipase A2 group IVB)
- GSK3B (glycogen synthase kinase 3 beta)
- PRKCA (protein kinase C alpha)
- ATP11B (ATPase phospholipid transporting 11B (putative))
- PLSCR5 (phospholipid scramblase family member 5)
- TNF (tumor necrosis factor)
- TGFB1 (transforming growth factor beta 1)
- ATP9A (ATPase phospholipid transporting 9A)
- MOGAT2 (monoacylglycerol O-acyltransferase 2)
- PLCD1 (phospholipase C delta 1)
- STAT3 (signal transducer and activator of transcription 3)
- PLCD3 (phospholipase C delta 3)
- DAGLB (diacylglycerol lipase beta)
- PRKCE (protein kinase C epsilon)
- PISD (phosphatidylserine decarboxylase)
- CTNNB1 (catenin beta 1)
- ATP8B3 (ATPase phospholipid transporting 8B3)
- ATP8B2 (ATPase phospholipid transporting 8B2)
- CHPT1 (choline phosphotransferase 1)
- PLCG1 (phospholipase C gamma 1)
- ATP8A1 (ATPase phospholipid transporting 8A1)
- PLD1 (phospholipase D1)
- PLCB4 (phospholipase C beta 4)
- PRKCG (protein kinase C gamma)
- UBB (ubiquitin B)
- NOTCH1 (notch receptor 1)
- PLCD4 (phospholipase C delta 4)
- PLA2G3 (phospholipase A2 group III)
- PRKCB (protein kinase C beta)
- PLA2G6 (phospholipase A2 group VI)
- MYC (MYC proto-oncogene, bHLH transcription factor)
- PLCB3 (phospholipase C beta 3)
- PIK3CA (phosphatidylinositol-4,5-bisphosphate 3-kinase catalytic subunit alpha)
- ATP10D (ATPase phospholipid transporting 10D (putative))
- EP300 (EP300 lysine acetyltransferase)
- CEPT1 (choline/ethanolamine phosphotransferase 1)
- TP53 (tumor protein p53)
- PTEN (phosphatase and tensin homolog)
- PLCH2 (phospholipase C eta 2)
- MAPK1 (mitogen-activated protein kinase 1)

Gene set: Literature
